Organism: Drosophila melanogaster
Source: Alliance of Genome Resources curated wild-type expression

Genes expressed here (1):
- ato (atonal): (pharate adult stage P12(ii), in situ reporter) PMID:26663477; (adult stage, in situ reporter) PMID:26663477; 16 more

Further genes annotated to more specific terms (24):
- DIP-delta (Dpr-interacting protein delta)
- DIP-eta (Dpr-interacting protein eta)
- DIP-theta (Dpr-interacting protein theta)
- dpr10 (defective proboscis extension response 10)
- dpr11 (defective proboscis extension response 11)
- dpr16 (defective proboscis extension response 16)
- dpr5 (defective proboscis extension response 5)
- dpr6 (defective proboscis extension response 6)
- dpr8 (defective proboscis extension response 8)
- dpr9 (defective proboscis extension response 9)
- fru (fruitless)
- Ir31a (Ionotropic receptor 31a)
- Ir41a (Ionotropic receptor 41a)
- Ir75a (Ionotropic receptor 75a)
- Ir75d (Ionotropic receptor 75d)
- Ir76a (Ionotropic receptor 76a)
- Ir76b (Ionotropic receptor 76b)
- Ir84a (Ionotropic receptor 84a)
- Ir8a (Ionotropic receptor 8a)
- Ir92a (Ionotropic receptor 92a)
- Or35a (Odorant receptor 35a)
- ppk23 (pickpocket 23)
- ppk25 (pickpocket 25)
- rn (rotund)

Structure: antennal olfactory receptor neuron of coeloconic sensillum
Odorant receptor neuron (ORN) whose dendrite transduces signals from a coeloconic antennal sensillum.
Identifier: FBbt:00049980
Synonyms: antennal coeloconic sensillum ORN
Parent terms: is a eo neuron; is a adult antennal olfactory receptor neuron
Child terms with annotated genes: adult olfactory receptor neuron Ir75d (2); adult olfactory receptor neuron Or35a (1); adult olfactory receptor neuron Ir84a (16); adult olfactory receptor neuron Ir31a (3); adult olfactory receptor neuron Ir92a (3); adult olfactory receptor neuron Ir75a (2); adult olfactory receptor neuron Ir41a (2); adult olfactory receptor neuron Ir75b (2); adult olfactory receptor neuron Ir76a ac4 (3)
